Gene list: hsa-miR-3194-5p
Species: Homo sapiens
Database: Harmonizome dataset TargetScan Predicted Conserved microRNA Targets
Link: http://www.targetscan.org/cgi-bin/targetscan/vert_70/targetscan.cgi?mirg=hsa-miR-3194-5p
Set type: microRNA
Association: target gene-microRNA associations predicted using conserved miRNA seed sequences
Measurement: association by computational motif search

Genes (344):
ST7L, PAPLN, RALB, SYBU, PRMT2IP, DYNLL2, ENTREP3, ST8SIA1, NPY4R, FNDC3A, ARC, CYP21A2, ACTG1, LAMP5, BTBD7, PLCXD2, TXLNA, PNP, SATL1, NT5C, TRAF1, PROCR, ZDHHC22, PAFAH1B1, CACNB3,
ZBTB44, LENEP, SEMA5B, TMSB4Y, HR, CNOT3, SHLD1, IL4R, ADD2, STK10, MEAF6, NR0B2, CRB2, KIFC3, OVCA2, AMIGO3, MRPS10, TTLL4, NEUROG2, SYPL2, C12orf43, TMEM203, TMSB4XP8, PTPN14, CTNNBIP1,
ISLR2, KMT2D, CCDC32, OTUD7B, TIMCC, LOC100506422, ARID4B, TRIB1, CELF6, CCDC157, WIPF2, KCNIP3, DICER1, EPHA10, SOX12, TAOK2, LRRC10B, IRF5, MCRIP2, TGOLN2, ZFP91, PPP1CA, ZNF219, PAXBP1, MSL1,
RASGRP4, XKR7, USP8, MANEAL, CDK9, CD28, ARNT, SOS1, SALL2, CENPB, ABCB9, KHDC4, WIZ, DNAJB2, SLC46A1, LINC02872, SFXN3, NCDN, PPP3R1, CCNL2, IGF2R, HLF, CAB39, AP2B1, POLDIP2,
PALD1, ALG6, KDM6B, CYB5D1, HNRNPA3, PDZD4, NKAPD1, GSG1L, YPEL3, CRYGS, TYW5, IGF2, FLT3, AMPD3, CCNT2, EIF4EBP2, VCPIP1, COL4A4, CENPBD1P, UACA, SYNGR1, C10orf62, GNB2, TEX261, VANGL1,
RAPGEF3, CSF1R, CALM1, MYO1E, HPCAL4, NCAPH2, MCAM, SINHCAF, VAMP4, P2RX6, FGF1, TESK1, TPBGL, SAMD4B, PDGFRB, TPM3, ZC3H12A, SLC22A17, MARVELD1, BMP8A, ARPC4-TTLL3, ZFHX4, TAFAZZIN, SMG6, PKD1,
DOK4, BNIP5, CLIC4, PRCD, WIPF3, CTNS, BTF3L4, IRF1, CHRNE, LRRC8E, POM121C, GRSF1, KCNJ10, ADAMTS4, RNF11, CUX1, PRR30, ETS1, TIMM17B, EML4, TNFRSF12A, FAM193B, SSR1, RNF169, C20orf203,
VSIR, POM121, SENP2, CAMK1G, RIPOR1, WDR81, SIDT2, C1QTNF5, DUSP2, CDK14, PPP6R2, SELENOT, OSBPL11, FCHSD2, LHX6, SNX30, NODAL, BLTP2, NDST3, LYPD3, SCUBE2, MAPKBP1, ANKS6, ELOVL1, EMX1,
NTNG1, SLC30A3, CSMD1, CAMKK2, EHMT2, SYNJ2BP, EPO, XYLT1, CAPN5, DENND6A, RNF122, CYLD, ANTXR1, AMER1, SCD, AGAP2, SF3A3, MOSMO, LRRC8A, SP8, EFNA5, INHBE, MTA2, SCN4A, MFRP,
TMEM87A, CHPF, PRR15L, SPTB, ZC3H12C, MARK4, DCLK2, UNC5A, ABCA1, PPTC7, NICN1, AMBRA1, RETREG1, SLC7A1, TMIE, EGLN2, LUZP1, CD320, MAML1, SNN, DUOX1, BCL7A, MARK2, TANGO6, SESN2,
HAPLN1, SLC6A6, MMP14, RGS6, WASF2, RIMS3, HOOK3, NR2C1, GIT1, RALBP1, PLAT, FAM131A, ZNF740, HOXC11, RSKR, FAM53C, AAK1, TNRC6B, SCN2B, LRP4, ACAP3, CNNM3, BCL6B, BIK, CACNA1E,
GABBR2, MYO1C, GRAMD1A, MCTP2, HMGB3, ZDHHC18, SAMD10, TLX2, LIF, BNC2, SLC38A12, PDE1B, TRAPPC14, ESRRA, NAV1, MTF1, SLC26A9, MCTS1, PTCH1, AMPD2, SDC1, SMIM12, CPLX3, ANTXR2, CAMKK1,
VASH1, TMEM121B, SRRM4, MLEC, ORAI2, BCAT1, TMEM86A, PHC2, AMOTL2, GRIN1, ZNF704, TRIQK, SH3BP2, YES1, ADGRL1, NFIB, FHDC1, KCNAB2, LPP, SLC1A2, FBXO33, ETV1, PAK2, SHC3, TMEM184B,
SEPSECS, TANC2, ZBTB43, TMEM127, FECH, TMEM229B, TFCP2L1, PHF21A, BAZ2A, EXTL3, IL17RD, ZBTB7B, SLC7A6, PTGIS, GSE1, RIMKLA, N4BP3, KIF3B, SMAD3
